ABarapaaap
Caenorhabditis elegans, WormBase anatomy annotations

embryonic cell

Identifier: WBbt:0006392
Parent terms: is a embryonic cell

Genes expressed here (7):
- pha-4 (Defective pharyngeal development protein 4): WBPaper00031983
- elt-6 (Transcription factor elt-6): WBPaper00004833
- rad-54.L2 (Helicase ARIP4;Helicase ATP-binding domain-containing protein): WBPaper00040986
- myrf-2 (Myelin regulatory factor homolog 2, N-terminal): WBPaper00040986
- dpy-31 (Zinc metalloproteinase dpy-31): WBPaper00040986
- hcp-3 (Histone H3-like centromeric protein hcp-3): uncertain, WBPaper00005281
- egl-18 (Putative transcription factor egl-18): WBPaper00004833
